positive regulation of cell growth
Homo sapiens, Gene Ontology annotations

Any process that activates or increases the frequency, rate, extent or direction of cell growth.

Identifier: GO:0030307
Synonyms: up regulation of cell growth; up-regulation of cell growth; upregulation of cell growth
Parent terms: is a regulation of cell growth; is a positive regulation of growth; is a positive regulation of cellular process
Regulates: positively regulates cell growth
Child terms with annotated genes: positive regulation of axon extension (37); positive regulation of collateral sprouting (4); positive regulation of sprouting of injured axon (1); positive regulation of cell growth involved in cardiac muscle cell development (7); positive regulation of chondrocyte hypertrophy (1); positive regulation of dendrite extension (22)
Aspect: biological process
Evidence codes: IBA biological aspect of ancestor; IDA direct assay; IEA electronic annotation; IMP mutant phenotype; ISS sequence or structural similarity; NAS non-traceable author statement; TAS traceable author statement

Genes annotated directly (71):
- HPN (hepsin): involved in, IMP PMID:8346233
- SDCBP (syndecan binding protein): involved in, IMP PMID:26539120; IEA
- S100A9 (S100 calcium binding protein A9): involved in, TAS PMID:22489132
- MLST8 (MTOR associated protein MLST8): involved in, NAS PMID:22500797; NAS PMID:25906254
- EXOSC2 (exosome component 2): involved in, IMP PMID:17545563
- CEP43 (centrosomal protein 43): involved in, IDA PMID:17888034
- CSNK2A1 (casein kinase 2 alpha 1): involved in, IDA PMID:20625391
- MMP14 (matrix metallopeptidase 14): involved in, IDA PMID:22065321
- EIF4G1 (eukaryotic translation initiation factor 4 gamma 1): involved in, IMP (part of cellular response to nutrient) PMID:18426977
- INS (insulin): involved in, NAS PMID:11742412
- TGFBR1 (transforming growth factor beta receptor 1): involved in, IDA PMID:18625725
- DDX49 (DEAD-box helicase 49): involved in, IMP PMID:29618122
- MTPN (myotrophin): involved in, ISS
- YAP1 (Yes1 associated transcriptional regulator): involved in, IDA PMID:17974916; IDA PMID:18579750
- CRK (CRK proto-oncogene, adaptor protein): involved in, IDA PMID:17515907
- EXOSC4 (exosome component 4): involved in, IMP PMID:17545563
- EGFR (epidermal growth factor receptor): involved in, IDA PMID:15467833
- NCBP1 (nuclear cap binding protein subunit 1): involved in, IMP PMID:26382858
- CSNK2A3 (casein kinase 2 alpha 3): involved in, IDA PMID:20625391
- SFRP2 (secreted frizzled related protein 2): involved in, IEA; ISS PMID:10980594
- CDKN2AIP (CDKN2A interacting protein): involved in, IMP PMID:24825908
- PSMD10 (proteasome 26S subunit, non-ATPase 10): involved in, IDA PMID:10613832
- ADAM10 (ADAM metallopeptidase domain 10): involved in, IMP PMID:18373975
- PABIR1 (PP2A Aalpha (PPP2R1A) and B55A (PPP2R2A) interacting phosphatase regulator 1): involved in, IMP PMID:27588481
- SLC25A33 (solute carrier family 25 member 33): involved in, IMP PMID:17596519; ISS; IEA
- MTOR (mechanistic target of rapamycin kinase): involved in, NAS PMID:22500797; NAS PMID:25906254
- AKT1 (AKT serine/threonine kinase 1): involved in, IDA PMID:19203586
- ZNF639 (zinc finger protein 639): involved in, IMP PMID:14522885
- TEAD1 (TEA domain transcription factor 1): involved in, IDA PMID:18579750
- EXOSC9 (exosome component 9): involved in, IMP PMID:17545563
- SLC44A4 (solute carrier family 44 member 4): involved in, IMP PMID:23651124
- EIF4G2 (eukaryotic translation initiation factor 4 gamma 2): involved in, IMP (part of cellular response to nutrient) PMID:18426977
- CXCL16 (C-X-C motif chemokine ligand 16): involved in, IMP PMID:18373975; IEA
- TGFB2 (transforming growth factor beta 2): involved in, IDA PMID:15896309
- INO80 (INO80 complex ATPase subunit): involved in, IMP PMID:20237820
- CIB1 (calcium and integrin binding 1): involved in, ISS
- LINC01134 (long independently transcribed non-coding RNA 1134): involved in, IDA (part of positive regulation of cell population proliferation) PMID:35477447
- S100A8 (S100 calcium binding protein A8): involved in, TAS PMID:22489132
- BRAT1 (BRCA1 associated ATM activator 1): involved in, IMP PMID:25070371
- ADAM17 (ADAM metallopeptidase domain 17): involved in, IMP PMID:18373975
- H3-3A (H3.3 histone A): involved in, IMP PMID:21274551
- NRG1 (neuregulin 1): involved in, IDA PMID:9553078
- ERBB2 (erb-b2 receptor tyrosine kinase 2): involved in, IMP PMID:21555369
- SFRP1 (secreted frizzled related protein 1): involved in, IDA PMID:10980594
- MAPKAP1 (MAPK associated protein 1): involved in, NAS PMID:22500797
- DERL2 (derlin 2): involved in, IDA PMID:11500051
- ARMC12 (armadillo repeat containing 12): involved in, IMP PMID:30026490
- RPS6KA3 (ribosomal protein S6 kinase A3): involved in, TAS PMID:18813292
- RPTOR (regulatory associated protein of MTOR complex 1): involved in, IMP (part of cellular response to nutrient) PMID:18426977; NAS PMID:25906254; IBA
- PRSS2 (serine protease 2): involved in, TAS PMID:12731883
- LGI1 (leucine rich glioma inactivated 1): involved in, IMP PMID:20463223
- IL2 (interleukin 2): involved in, TAS PMID:8476561
- DNPH1 (2'-deoxynucleoside 5'-phosphate N-hydrolase 1): involved in, ISS; IEA
- SPHK1 (sphingosine kinase 1): involved in, IDA PMID:12441135
- HYAL1 (hyaluronidase 1): involved in, IMP PMID:20473947
- ACSL4 (acyl-CoA synthetase long chain family member 4): involved in, IDA PMID:17934335
- RPS6KA1 (ribosomal protein S6 kinase A1): involved in, TAS PMID:18813292
- PRR5 (proline rich 5): involved in, NAS PMID:22500797
- KLHL22 (kelch like family member 22): involved in, IMP PMID:29769719
- BCL2 (BCL2 apoptosis regulator): acts upstream of or within, IDA PMID:8022822
- H3-5 (H3.5 histone): involved in, IMP PMID:21274551
- HDGFL2 (HDGF like 2): involved in, IMP PMID:25689719
- RICTOR (RPTOR independent companion of MTOR complex 2): involved in, NAS PMID:22500797
- AKAP6 (A-kinase anchoring protein 6): involved in, ISS (occurs in fetal cardiomyocyte) PMID:16177794
- CDC42 (cell division cycle 42): involved in, IMP PMID:21435037
- MFSD2A (MFSD2 lysolipid transporter A, lysophospholipid): acts upstream of or within, ISS (occurs in white adipose tissue; occurs in adipocyte)
- SUPV3L1 (Suv3 like RNA helicase): involved in, IMP PMID:19864255
- TAF9B (TATA-box binding protein associated factor 9b): involved in, IMP PMID:15899866
- TRIM32 (tripartite motif containing 32): involved in, IDA PMID:18632609
- HEMK2 (HemK methyltransferase 2, ETF1 glutamine and histone H4 lysine): acts upstream of or within, IDA PMID:18539146
- DDX3X (DEAD-box helicase 3 X-linked): involved in, IMP PMID:18628297; IMP PMID:20837705

Genes annotated directly: involved in, IEA (14):
- IL9 (interleukin 9)
- SLC9A1 (solute carrier family 9 member A1)
- MAP2K5 (mitogen-activated protein kinase kinase 5)
- UCN (urocortin)
- CD38 (CD38 molecule)
- AVPR1A (arginine vasopressin receptor 1A)
- CFL1 (cofilin 1)
- SFN (stratifin)
- EXTL3 (exostosin like glycosyltransferase 3)
- CYBA (cytochrome b-245 alpha chain)
- HBEGF (heparin binding EGF like growth factor)
- IGFBP1 (insulin like growth factor binding protein 1)
- KRT17 (keratin 17)
- AVP (arginine vasopressin)

Complexes and other annotated entities (3):
- mTORC1 complex: involved in, NAS PMID:25906254
- mTORC2 complex: involved in, NAS PMID:22500797
- YAP1-TEAD1 transcription factor complex: involved in, IDA PMID:18579750

Further genes annotated to more specific terms (70):
ISLR, TWF2, MIR208A, MIR19B1, CACNG7, CPNE8, EDN1, IGF1, PAK1, L1CAM, EFNA5, NTN1, MAP1B, SMURF1, SMAD7, JUP, ADNP, MEGF8, SLC23A2, UNC13A, POU4F2, SYT17, RIMS2, TRPV2, ISLR2,
VIM, RUFY3, RNF157, RASAL1, PUM2, GDI1, SEMA4D, SYT1, GOLGA4, SYT3, MIR19A, MUL1, BDNF, MAPT, PAFAH1B1, BMPR2, ANAPC2, TRPC5, ITSN2, MIR199A1, DSCAM, CDKL5, CDH2, CPNE5, MACF1,
SHTN1, PRKN, CPNE6, SEMA7A, DISC1, VEGFA, ADCY10, ZFYVE27, RIMS1, PLAA, MAP3K13, SEMA5A, SYT4, SYT2, LIMK1, CXCL12, CPNE9, BCL11A, NEDD4L, NRP1
